R6BR
Caenorhabditis elegans, Alliance of Genome Resources curated wild-type expression

Post-embryonic cell of pedigree V6R.pppppapa, male sensory rays, neuron, not darkly staining nor open to outside.

Identifier: WBbt:0004012
Synonyms: V6R.pppppapa
Parent terms: is a post-embryonic cell; is a R6B; part of ray 6 right

Genes expressed here (30):
- arl-13 (ADP-ribosylation factor-like protein 13B): (Nematoda Life Stage, in situ reporter) PMID:15314642
- arl-6 (ADP-ribosylation factor-like protein 6): (Nematoda Life Stage, in situ reporter) PMID:15314642
- atp-2 (ATP synthase subunit beta, mitochondrial): (Nematoda Life Stage, in situ reporter) PMID:15563610
- bbs-1 (BBSome complex member BBS1): (Nematoda Life Stage, in situ reporter) PMID:14520415
- bbs-2 (BBSome complex member bbs-2): (Nematoda Life Stage, in situ reporter) PMID:14520415
- bbs-5 (BBSome complex member bbs-5): (Nematoda Life Stage, in situ reporter) PMID:15137946
- bbs-8 (Tetratricopeptide repeat protein 8): (Nematoda Life Stage, in situ reporter) PMID:14520415
- che-13 (Intraflagellar transport protein che-13): (Nematoda Life Stage, in situ reporter) PMID:12651157
- che-2 (WD_REPEATS_REGION domain-containing protein): (Nematoda Life Stage, in situ reporter) PMID:10518500
- cwp-5 (Coexpressed With Polycystins): (Nematoda Life Stage, in situ reporter) PMID:20223935
- eat-20 (Abnormal pharyngeal pumping eat-20): (Nematoda Life Stage, immunohistochemistry) PMID:10655217
- eat-4 (Major facilitator superfamily (MFS) profile domain-containing protein;putative vesicular glutamate transporter eat-4): (Nematoda Life Stage, in situ reporter) PMID:33378642
- flp-6 (QQDSEVEREMM): (Nematoda Life Stage, in situ reporter) PMID:15081363
- gly-2 (Alpha-1,6-mannosylglycoprotein 6-beta-N-acetylglucosaminyltransferase): (Nematoda Life Stage, in situ reporter) PMID:11937505
- ida-1 (Receptor-type tyrosine-protein phosphatase-like ida-1): (Nematoda Life Stage, in situ reporter) PMID:11086294
- ins-2 (putative insulin-like peptide beta-type 2): (Nematoda Life Stage, in situ reporter) PMID:11274053
- ldb-1 (LIM domain-binding protein 1;LIM interaction domain-containing protein): (Nematoda Life Stage, in situ reporter) PMID:10993673
- lov-1 (Location of vulva defective 1): (Nematoda Life Stage, in situ reporter) PMID:15563610; (Nematoda Life Stage, in situ reporter) PMID:10517638
- mab-20 (Semaphorin-2A): (Nematoda Life Stage, in situ reporter) PMID:10648234
- mab-21 (Protein male abnormal 21): (Nematoda Life Stage, in situ reporter) PMID:11500979
- mab-3 (Protein male abnormal 3): (Nematoda Life Stage, in situ reporter) PMID:11003845
- mec-6 (Mechanosensory abnormality protein 6): (Nematoda Life Stage, in situ reporter) PMID:12478294
- nphp-1 (Nephrocystin-1-like protein): (Nematoda Life Stage, in situ reporter) PMID:15817158
- nphp-4 (uncharacterized protein): (Nematoda Life Stage, in situ reporter) PMID:15817158
- osm-12 (BBSome complex member bbs-7): (Nematoda Life Stage, in situ reporter) PMID:14520415
- osm-5 (Intraflagellar transport protein 88 homolog): (Nematoda Life Stage, in situ reporter) PMID:11290289; (Nematoda Life Stage, immunohistochemistry) PMID:11290289
- pkd-2 (Polycystin-2): (Nematoda Life Stage, in situ reporter) PMID:15563610; (Nematoda Life Stage, in situ reporter) PMID:15753033; 3 more
- sop-3 (Mediator complex subunit 1;Mediator of RNA polymerase II transcription subunit 1.1): (Nematoda Life Stage, in situ reporter) PMID:11171401
- stam-1 (Signal transducing adapter molecule 1): (Nematoda Life Stage, in situ reporter) PMID:17581863
- unc-130 (Forkhead box protein unc-130): (Nematoda Life Stage, in situ reporter) PMID:11018016
